GW574782A
Homo sapiens, Probes & Drugs

Targets (4):
- EGFR (epidermal growth factor receptor): biochemical pActivity 6.8
- ERBB2 (erb-b2 receptor tyrosine kinase 2): biochemical pActivity 6.7
- IARS1 (isoleucyl-tRNA synthetase 1): inhibitor; biochemical pActivity 5.71
- RIOK2 (RIO kinase 2): inhibitor; biochemical pActivity 5.78
